Organism: Homo sapiens
Source: ChEA3 tissue library, hematopoietic
Content: genes co-expressed with the factor in samples of this tissue

Co-expressed genes (300):
CICP16, SNRNP70, BLTP2, NEURL4, RP4-816N1.8, PRRC2A, NFE2L1, AKT1, MGAT4B, CLPTM1, ANAPC2, PRR12, NUMA1, C11orf42, GANAB, PPP6R1, NELFB, TMEM259, SCRIB, INPPL1, SDF4, AL589743.1, OR7M1P, SBF1, MCCD1P2,
PCNX3, CELSR1, OR6L2P, TBC1D9B, PPP1R9B, ATP13A1, NACC1, SCAF1, ZMIZ2, EEF2, AC000078.5, INO80E, PODXL2, ZNF646, LENG8, ACTN4, SH3BP5L, BAG6, INTS1, WASH5P, MYH9, ZNF768, DDX17, ALX3, MTA1,
USP19, DCAF15, PBX2, RAPGEF1, U2AF2, CCDC106, SREBF2, DGCR2, PTX4, ARHGEF2, FLNA, ISY1-RAB43, LRP5, NOP9, KIFC2, ATN1, EIF4G1, STAT6, ARHGEF1, DNAJC5, CICP14, PRAG1, SEPTIN9, CORO1B, FBXL19,
ERF, SRRM2, CHPF2, RPS2, ZBTB12, TAOK2, PARP10, CSK, CHTF8, ITPR3, PFKL, ARFGAP1, LSM14B, SEC61A1, ACIN1, SF3A2, BTBD2, P4HB, PTBP1, CNOT3, ATAD3A, RP1-172N19.1, TRAF7, CLCN7, PIEZO1,
HNRNPUL1, DGKZ, KDM5C, AP3D1, UPF1, PLCG1, EIF4H, NDOR1, TMEM129, MAPK8IP3, ZDHHC8, PLXND1, CUL7, LMF2, ABHD16B, TRBV5-3, PPP1R12C, GNB1, NUP210, HNRNPL, DDX39B, TEAD2, KHSRP, SKIC2, CPSF1,
TRDV3, FBXO2, LOC100421166, GTF2H4, SENP3, TLN1, MARK2, APH1A, PPP6R2, HIRA, P2RY4, PKN1, SLC52A2, KMT2D, ZNF598, ATXN2L, KCNAB2, CLSTN1, DNM2, TLR9, ARHGDIA, TMEM102, ABHD17A, C21orf140, HDLBP,
BCL2, RALY, PACS1, FBXO10, GTF3C1, GGN, RASAL3, LASP1, VARS1, AMDHD2, HDAC10, ARHGAP45, PHRF1, ATXN7L3, U51561.1, ZNF865, TSC22D4, UBA1, SCYL1, KLHL17, TELO2, CAPN1, NDST1, RAB40C, USP5,
FSCN2, WDTC1, PTPN23, TLE5, MSN, SMIM17, ANXA6, TBC1D9, SLC39A7, PNPLA6, USP20, NPHP4, BMF, ACADVL, CTC-281F24.5, ESRRA, AP1B1, VOPP1, GDI1, HSF1, UBTF, DVL1, RP11-958N24.1, YKT6, CDH24,
MLLT6, BRD2, SLC4A2, NOP53, QSOX2, HSD17B1P1, POLR2A, HNRNPUL2-BSCL2, RHOT2, LAMP1, SLC38A10, AC002310.11, MAZ, SUN2, IZUMO4, CSNK1G2, RAB35, LZTS2, CAPN15, RP11-328P23.3, ZC3H7B, ZBTB7B, MBOAT7, CCAR2, PNPLA2,
DYNC1H1, CIC, RTEL1, GSK3A, DPP7, PACSIN2, GRK2, PCBP4, KB-1073A2.1, TRAJ58, BLK, MOGS, ZNF316, LRFN4, HMGA1P8, NCOR2, AP1S1, CBX8, GGA2, PGAP6, RPTOR, RASA3, MTA2, LPCAT1, TGFB1,
MYO1G, PGAM1, ST6GALNAC4P1, USF2, RAB5C, BOP1, FAM78A, GNAI2, SART1, SYMPK, RP11-1212A22.1, TUBGCP6, PRRC2B, SLC26A1, MTSS2, AC010086.1, HOXD13, SURF4, DAZAP1, SLC35B2, CTDP1, CORO1A, ABR, FLII, PSMD3,
REXO1, FASN, PKM, ESYT1, VAV2, SMARCB1, PKD1P1, CLASRP, WDR81, APP, CTD-2575K13.6, TRIM28, CALM3, LMNB2, CNR1, NUCB1, CHERP, RP11-815I9.3, PLEC, LEMD2, CEP131, SH3BP1, FBXW5, WDR1, ZC3H3

Transcription factor: HSFX1 (heat shock transcription factor family, X-linked 1)
